Organism: Homo sapiens
Source: Enrichr library BioPlex 2017
Set type: proteins that physically interact with the named protein or belong to its complex
Resource: http://bioplex.hms.harvard.edu/

Genes (28):
- AP1B1 (adaptor related protein complex 1 subunit beta 1)
- ARHGEF12 (Rho guanine nucleotide exchange factor 12)
- BCR (BCR activator of RhoGEF and GTPase)
- CCDC14 (coiled-coil domain containing 14)
- CCHCR1 (coiled-coil alpha-helical rod protein 1)
- CEBPA (CCAAT enhancer binding protein alpha)
- CEP131 (centrosomal protein 131)
- CEP55 (centrosomal protein 55)
- DIAPH3 (diaphanous related formin 3)
- E2F4 (E2F transcription factor 4)
- FOXP1 (forkhead box P1)
- GRIPAP1 (GRIP1 associated protein 1)
- INA (internexin neuronal intermediate filament protein alpha)
- NDE1 (nudE neurodevelopment protein 1)
- NDEL1 (nudE neurodevelopment protein 1 like 1)
- NRBF2 (nuclear receptor binding factor 2)
- NUP85 (nucleoporin 85)
- PCM1 (pericentriolar material 1)
- PCNT (pericentrin)
- PRSS45P (serine protease 45, pseudogene)
- RABEP1 (rabaptin, RAB GTPase binding effector protein 1)
- RABGEF1 (RAB guanine nucleotide exchange factor 1)
- RUFY1 (RUN and FYVE domain containing 1)
- RUNDC1 (RUN domain containing 1)
- TEDC1 (tubulin epsilon and delta complex 1)
- TLE4 (TLE family member 4, transcriptional corepressor)
- TMF1 (TATA element modulatory factor 1)
- ZMYND19 (zinc finger MYND-type containing 19)

Gene list: KIAA1984
